Relations of Homo sapiens PMF1-BGLAP in curated interaction databases, through Pathway Commons

PMF1-BGLAP interacts with DDX39A (BioGRID) [PMID 32393512]; HNRNPL (BioGRID) [PMID 28611215]; TRIM25 (BioGRID) [PMID 29117863].